regulation of T cell tolerance induction to tumor cell
Mus musculus, Gene Ontology annotations

Any process that modulates the frequency, rate, or extent of T cell tolerance induction to tumor cell.

Identifier: GO:0002846
Parent terms: is a regulation of T cell mediated immune response to tumor cell; is a regulation of tolerance induction to tumor cell; is a regulation of peripheral T cell tolerance induction
Regulates: regulates T cell tolerance induction to tumor cell
Aspect: biological process
Evidence codes: ISO sequence orthology

Genes annotated directly (2):
- Btla (B and T lymphocyte associated): involved in, ISO
- Tnfrsf14 (tumor necrosis factor receptor superfamily, member 14 (herpesvirus entry mediator)): involved in, ISO
